Organism: Homo sapiens
Source: miEAA, miRTarBase mature

microRNAs (2):
- hsa-miR-335-5p
- hsa-miR-181a-5p

microRNA set: HSD17B3
